TGIF2LY (TGFB induced factor homeobox 2 like Y-linked)
Homo sapiens, ChEA3 tissue library, muscle

Content: genes co-expressed with the factor in samples of this tissue

Co-expressed genes (300):
USP9YP11, ESM1, RP11-162D9.1, SPANXN4, OR5B19P, KRTAP6-1, KNOP1P3, SPRR2A, OR8B3, AC097463.1, RBMY3AP, CTD-2011G17.1, ABHD17AP7, IGHVII-60-1, RP11-157E21.3, IGLJCOR18, LL0XNC01-220B11.1, CDY12P, CDY13P, TRAPPC2P10, IGHVII-31-1, RP1-81D8.6, IGKV2-36, RBMY2KP, FKBP4P8,
IGHVIII-67-2, IGHVII-67-1, RP11-313I2.6, OR8D1, USP9YP27, BTG4P1, IGKV3-25, TRBV7-1, RP5-1051D14.2, DEFB104A, RP11-109F19.1, CTD-2151L9.2, GU182352.6, IGKV2D-38, RP11-790L1.3, TSPY23P, USP9YP8, MTND1P1, KRTAP21-3, SEPTIN14P24, ZNF736P4Y, OR5B10P, RP11-738O11.13, DEFB114, CTC-457E21.7,
GPM6BP1, GPM6BP2, KB-1582A10.2, RP1-85D24.4, TSPY18P, TSPY19P, IGHVIII-47-1, IGHVIII-25-1, WI2-2221J1.1, SSX14P, IGHV3-25, CH17-184J24.3, CH17-184J24.4, CH17-220P3.1, CH17-220P3.2, CH17-220P3.3, KSR1P1, LL22NC03-24A12.8, MTND6P1, FAM197Y1P, IGKV2D-19, DEFA7P, CYP4F36P, MTND2P3, PNPLA4P1,
RP11-108F14.1, RP5-1014O16.10, AC010141.1, IGLV10-67, RP11-24P24.1, RP11-760D2.9, RP11-275N1.3, RP11-429G17.2, DLGAP5P1, LL22NC03-48A11.14, RP11-275O4.4, ELOCP5, RP11-395E19.5, RP5-1114G22.1, AB019438.66, AC005042.1, AC006499.9, AC008622.1, AC008641.1, AC010154.2, AC011380.1, AC012363.1, AC016734.1, AC018902.1, AC022210.1,
AC026449.1, AC055866.1, AC063956.1, AC063956.2, AC069499.1, AC073130.2, AC087651.1, AC098784.1, AC104581.1, AC105009.1, AC126407.1, AL049872.1, AL135842.1, AL138751.1, AL158839.1, AL162426.1, AL356135.1, AP000350.8, AP001888.1, CDY19P, CH17-184J24.2, CH17-223I5.7, CR759815.1, CR847794.1, CTD-3216D2.4,
DNAJC19P2, GU182339.6, GU182343.5, GU182351.11, GU182354.3, GU182354.5, GU182358.3, IGHD1-1, IGHD1-14, IGHD1-20, IGHD1-26, IGHD1-7, IGHD1OR15-1A, IGHD1OR15-1B, IGHD2-21, IGHD3-16, IGHD4-11, IGHD4-17, IGHD4-23, IGHD4-4, IGHD4OR15-4A, IGHD4OR15-4B, IGHD5-12, IGHD5-18, IGHD5-24,
IGHD5-5, IGHD5OR15-5A, IGHD5OR15-5B, IGHD6-13, IGHD6-19, IGHD6-25, IGHD6-6, IGHD7-27, IGHJ1P, IGHV1OR16-2, IGHVII-40-1, IGHVIII-22-2, IGLV3-30, KRT18P53, KRTAP9-10P, LL22NC03-23C6.15, MTCYBP6, MTND4LP25, NMTRS-TGA3-1, OFD1P13Y, REXO1L9P, RP1-66C13.2, RP11-1437A8.7, RP11-145M9.2, RP11-147B8.3,
RP11-157B13.10, RP11-17E15.1, RP11-23E10.7, RP11-324E6.8, RP11-366N18.5, RP11-42I10.3, RP11-435I10.6, RP11-441G8.1, RP11-467N20.8, RP11-468N14.3, RP11-468N14.8, RP11-536P16.3, RP11-564H18.1, RP11-630H24.3, RP11-932O9.3, RP5-1174J21.1, RP6-166C19.18, RP6-166C19.23, RPL41P1, SPDYE13, ELOCP10, ELOCP34, ELOCP35, TEX28P1, TEX28P2,
TRBD1, TRDD1, TRDD2, TRDD3, TRIM60P10Y, TRIM60P8Y, TRIM60P9Y, TSPY16P, TSPY21P, USP9YP16, USP9YP23, USP9YP24, VN1R105P, WI2-1043J20.1, XXBAC-BCX105G6.11, YWHAEP2, ZNF736P12Y, ZYXP1, GU182339.12, GU182347.12, IGHVII-15-1, IGHVIII-67-3, RP11-373F14.1, IGHVII-49-1, RP11-467N20.6,
RP11-548K12.13, TSPY7P, RP11-417P24.1, UBDP1, TRAPPC2P7, GU182360.3, IGHVII-53-1, RP4-655C5.7, IGKV2-19, IGHVII-62-1, IGHVII-26-2, TP53TG3GP, RP11-510N19.2, RP11-373D7.1, MTND4LP21, CT47A10, CT47A2, CT47A3, CT47A4, CT47A5, CT47A8, CT47A9, GU182351.6, LL22NC03-84E4.8, IGHV3-52,
RP1-300I2.3, TUBB1P2, RPS29P28, RP5-1021I20.7, RP6-166C19.16, TAAR7P, RP11-473E1.1, GU182353.5, GU182355.5, RP11-536C10.9, RBMY1KP, AC023274.4, RP11-168J5.2, BRK1P2, RP13-34L8.8, IGKV2-10, IGHV3-32, RP1-91N13.1, CDY15P, RP11-536C10.17, HLA-DQB3, IGHVII-22-1, LA16C-60G3.5, RP11-539D10.1, RP11-758B24.1,
RPS29P25, AC009892.5, RP11-448N11.3, IGKV1D-32, RBMY2UP, RP11-548K12.11, IGHD2-15, RP11-14J7.1, RP11-29A2.1, MTCYBP1, IGHD2-2, IGHD3-22, IGHD3-3, RP11-651H2.1, DEFB113, MTCO3P46, RP11-598F17.2, DEFB112, RP11-809F4.4, GU182338.2, AP000705.6, KRTAP3-4P, TOMM22P1, IGKV3OR2-5, IGKV3D-34
